Organism: Mus musculus
Source: miEAA, GO Annotations indirect mature

microRNAs (2):
mmu-miR-425-5p, mmu-miR-15a-5p

microRNA set: suppression by virus of host apoptotic process (GO:0019050)
